Organism: Mus musculus
Source: MSigDB 2026.2.Mm, GO biological process

Members (65):
- Nsd2 (nuclear receptor binding SET domain protein 2)
- Cd28 (CD28 antigen)
- Ighm (immunoglobulin heavy constant mu)
- Icosl (icos ligand)
- Msh6 (mutS homolog 6)
- Tnfsf4 (tumor necrosis factor (ligand) superfamily, member 4)
- Nbn (nibrin)
- Shld3 (shieldin complex subunit 3)
- Msh2 (mutS homolog 2)
- Ndfip1 (Nedd4 family interacting protein 1)
- Il4 (interleukin 4)
- Pms2 (PMS1 homolog2, mismatch repair system component)
- Slc15a4 (solute carrier family 15, member 4)
- Exosc6 (exosome component 6)
- Ercc1 (excision repair cross-complementing rodent repair deficiency, complementation group 1)
- Rnf168 (ring finger protein 168)
- Tgfb1 (transforming growth factor, beta 1)
- Ccr6 (C-C motif chemokine receptor 6)
- Mlh1 (mutL homolog 1)
- Swap70 (SWA-70 protein)
- Ptprc (protein tyrosine phosphatase receptor type C)
- Nfkbiz (nuclear factor of kappa light polypeptide gene enhancer in B cells inhibitor, zeta)
- Exo1 (exonuclease 1)
- Il2 (interleukin 2)
- Gm42742
- Aplf (aprataxin and PNKP like factor)
- Mir181b-2 (microRNA 181b-2)
- Traf3ip2 (TRAF3 interacting protein 2)
- Parp3 (poly (ADP-ribose) polymerase family, member 3)
- Cd40lg (CD40 ligand)
- Paxip1 (PAX interacting (with transcription-activation domain) protein 1)
- Kmt5c (lysine methyltransferase 5C)
- Ung (uracil DNA glycosylase)
- Atad5 (ATPase family, AAA domain containing 5)
- Mad2l2 (MAD2 mitotic arrest deficient-like 2)
- Hspd1 (heat shock protein 1 (chaperonin))
- Trp53bp1 (transformation related protein 53 binding protein 1)
- Xrcc4 (X-ray repair complementing 4)
- Cd40 (CD40 antigen)
- Shld2 (shieldin complex subunit 2)
- Hmces (5-hydroxymethylcytosine (hmC) binding, ES cell specific)
- Rif1 (replication timing regulatory factor 1)
- Rnf8 (ring finger protein 8)
- Shld1 (shieldin complex subunit 1)
- Lig4 (ligase IV, DNA, ATP-dependent)
- Tbx21 (T-box 21)
- Btk (Bruton agammaglobulinemia tyrosine kinase)
- Batf (basic leucine zipper transcription factor, ATF-like)
- Pcyt1a (phosphate cytidylyltransferase 1, choline, alpha isoform)
- Bcl6 (B cell leukemia/lymphoma 6)
- Ifng (interferon gamma)
- Aicda (activation-induced cytidine deaminase)
- Stat6 (signal transducer and activator of transcription 6)
- 6030468B19Rik (RIKEN cDNA 6030468B19 gene)
- Xcl1 (chemokine (C motif) ligand 1)
- Sanbr (SANT and BTB domain regulator of CSR)
- Kmt5b (lysine methyltransferase 5B)
- Supt6 (SPT6, histone chaperone and transcription elongation factor)
- Mir181b-1 (microRNA 181b-1)
- Il27ra (interleukin 27 receptor, alpha)
- Clcf1 (cardiotrophin-like cytokine factor 1)
- Tnfsf13 (tumor necrosis factor (ligand) superfamily, member 13)
- Exosc3 (exosome component 3)
- Foxp3 (forkhead box P3)
- Tfrc (transferrin receptor)

Gene list: GOBP_IMMUNOGLOBULIN_PRODUCTION_INVOLVED_IN_IMMUNOGLOBULIN_MEDIATED_IMMUNE_RESPONSE
immunoglobulin production involved in immunoglobulin-mediated immune response
Exact source: GO:0002381
